Organism: Homo sapiens
Source: Harmonizome dataset Phosphosite Textmining Biological Term Annotations
Set type: biological term
Association: protein-biological term associations by occurrence of biological term in abstracts of publications describing phosphosite on protein
Measurement: association by text-mining

Genes (90):
AKT1, APP, AR, ARHGEF2, BCL2L1, BCL2L11, BMF, CAMK2A, CAMK2B, CENPE, CEP250, COIL, CPEB1, CREB1, CRYAB, DCTN1, DCTN6, DCX, DLG4, DLGAP1, DOK7, DRD4, DYNC1LI1, DYNLL1, DYNLL2,
DYNLT1, EZR, GRIA1, GRIA2, GRID2, GRIN1, GSK3B, H3C1, HDAC6, HSPB1, HTT, INSR, IRS1, KCNMA1, KIF11, KIF17, KIF20B, KIF23, KLC1, KLC2, LHX3, LRRK2, MAPK1, MAPK3, MAPK8,
MAPK8IP1, MAPK9, MAPT, MCC, MECP2, MYH14, MYH9, MYL12B, MYO5A, MYO6, NEFM, NEUROG2, OLIG2, PAK1, PIN1, PPP1CA, PPP1R1B, PRPH, PSMC5, PXN, RET, RHOT1, RHOT2, RPH3A, RPS6KB1,
RRN3, SCN8A, SMAD2, SMN1, SNCA, STK3, STMN1, SYN1, SYN2, SYN3, TARDBP, TH, TP53, TPT1, VASP

Gene set: motor
